Gene set: LUDLU1
Species: Homo sapiens
Database: Harmonizome dataset CCLE Cell Line Gene Expression Profiles
Description: disease: carcinoma, squamous cell (Cell Line Ontology, CLO_0007417)
Set type: cell line
Association: gene-cell line associations by differential expression of gene across cell lines
Measurement: gene expression by microarray

High expression (264):
TMEM270, SRD5A1, BAG1, FZD10, PIGO, THBD, EXD1, AGFG1, KRT83, RPP25L, NSUN2, APTX, FANCG, SRXN1, UBE3C, STOML2, MOCOS, NAA20, ZNF746, ERC2, JAKMIP3, ABITRAM, NAMPT, TNPO1, TENT4A,
VCP, MED10, NUDT2, ABCA4, PSMF1, SLC25A43, LOC100505664, SERPINB3, MDGA1, MKKS, AQP3, FAM120A, CBR3, HRG, LOC100506834, SERPINB13, NFX1, DCTN3, TREML3P, SOST, KIAA0319, ARHGEF39, ZDHHC9, ACTR3B, ZNF133,
POU2AF2, TDP2, PET117, SIGMAR1, S100A9, LOC100270804, NOM1, NMB, ATPSCKMT, RAB10, MARCHF6, NECAB2, TESK1, SCGB1A1, ABCB6, LMBR1, CABYR, ALAD, S100A12, SLC2A9, GALT, GCLC, AIFM2, SLC39A6, PNLIPRP2,
MAVS, RIT1, C4orf17, ACTR3C, GABPB1, TPRXL, FMO9P, ADGRF2P, REXO6P, SYPL1, CYP4F2, CHP2, UBAP2, C1orf56, SUMF2, ADH7, NPR3, VSIG10L, DEFB1, ENOX2, MFF, G6PD, CDC42SE1, ELP2, SPESP1,
DTHD1, ZSCAN1, LOC285889, CREG1, B4GALT1, SEC23B, GPX2, OR2H2, OSGIN1, KYNU, NRCAM, ATRN, LOC100507316, PTPRA, SEM1, ALG3, HTATSF1P2, CAPNS2, SERPINB4, OR2L2, CATSPERZ, PAK6, PLA2G4F, HAUS2, AKR1B10,
HS6ST2, ABHD1, ABCC2, POLR3F, RASSF10, KIF16B, WDR72, GPC1, TMTC3, C15orf40, KRT78, RHCG, NOL6, GBA2, NCAPG2, DNAJC21, ADAMTS9-AS1, ANXA10, TXN, CENPL, HINT2, CHMP5, UGGT1, PIGF, ZNF750,
GAA, DCAF12, WNT5A, S100A8, NOTCH3, CYP4F11, ABCC5, CABP2, LOC149373, AADAC, PTGR1, DDRGK1, KRTAP4-5, CMAHP, PON3, CBR1, NSUN3, CDAN1, MROH1, CARMIL1, EDA, GCLM, AMELY, GSTP1, UPK1B,
UGT1A8, TSKU, SMOX, UBAP1, RUSC1, H2BW2, BRIX1, B4GALNT1, FAM20B, FETUB, DROSHA, EMC4, AFG2B, CLN6, FAM90A1, DUS4L, RNF24, PI3, TREM1, MTRR, CTSC, EPN3, RPRD1A, LRP1B, CLCA2,
ZFP41, ABCC1, PF4, SLC48A1, IFNA8, GSDMC, EVA1C, B4GALNT2, KCTD1, RMDN3, LRP8, RXRA, TDRKH, GABRE, TIGD5, CCT5, DSC3, BSPRY, PCBP2, DMAC2L, DSG3, IDH3A, AVPI1, TRMT6, FBXO22,
SLX4IP, METTL18, CTAGE11P, MRPS17, DPPA5, SEC61G, NRG4, IGF1R, SOX15, ADSS1, LCMT2, KANSL1-AS1, WDR97, CXXC1P1, PER2, LANCL2, HAL, TTLL11, IRF6, SLC39A2, SLC25A28, MGME1, LOC440173, SOX21, TSACC,
POU2AF3, IER5, GLA, RPTN, C9orf43, ACOT13, DIAPH2, TMPRSS11E, PGRMC1, RHOV, PDC, SOWAHC, SRGAP3-AS2, BAG2

Low expression (172):
CEP20, HPS5, RWDD2A, ASTN1, MRPL39, MGC15705, LRRN1, GTF2B, DNM3OS, CALCOCO1, SPACA1, KEAP1, POTEKP, KCTD13, ZNF430, ZNF768, CRBN, KRTAP7-1, POLR1E, FAM216B, SNAPC3, KDM4A, LZTR1, GLTPD2, UBFD1,
TERF1, WNK4, RASL10A, TSSK4, PLN, ECHDC1, COMMD3, RABAC1, ERCC4, LOC146513, ZNF708, LINC00314, KDM4C, AGPAT2, PRSS1, ZNF627, GGN, NXF3, HUWE1, PKHD1, GLOD5, CEP57L1, GPAT4, INGX, GUSBP11,
HSPA13, LINC00102, STX10, ELOC, ITGB2, GPKOW, CDC37L1, FOXJ3, NEK9, WFDC8, RP1, BST1, FNDC1, LYSMD3, CARS1, ZBTB17, THUMPD1, NLRP3, OSGIN2, HOXD4, SOX12, ANKRD13C, FGF8, PGAP6, LINC01549,
CCNG2, BFAR, TMEM130, KLF6, SYCN, AP1S2, LPIN2, PER3, H2BC5, ZNF677, COPB1, TRAV26-2, ZCCHC7, OTUD3, ILK, IGLV5-45, ZNF346, DCAF10, VIM, PLGRKT, FAM221B, AP2A2, CFHR5, FOXS1, LOC51145,
THSD7B, TRPM8, MACF1, WDR13, PNPLA6, NUCB2, CAPRIN1, RIC1, CERT1, MED23, PLEKHA4, ESS2, ASMTL, ATG12, PGAM2, C3orf38, ZNF117, GPBP1, PRSS37, CLEC16A, SLC35E2A, RPS6, PKN1, PLA2G2F, ARMCX3,
ADH5, DCHS1, GRHPR, GPR35, PISD, MAP3K19, CLCN6, MMP26, ZYG11B, RAB11FIP3, DCP1B, ATP5PF, KCNIP1, HEMGN, ETFDH, TRAF6, TTLL1, GATD1, KRTAP4-11, USP11, RIOK2, LIN28B, PEX2, OOSP2, PHF13,
PDE11A, EEIG2, IFNA16, C3orf62, MAP1S, APAF1, INTS6L, OR3A3, NUDT16L1, IKZF1, GZMM, PRPF38B, MAST2, MARF1, LCORL, TSC2, ZNF625, TTC17, PBX3, IQCF4P, PLRG1, BMX
